TG(20:3n6/18:0/22:4(7Z,10Z,13Z,16Z))
Homo sapiens, Harmonizome dataset HMDB Metabolites of Enzymes

Link: http://www.hmdb.ca/metabolites/HMDB53692
Set type: metabolite
Association: protein-metabolite associations by manual literature curation
Measurement: association by literature curation

Genes (34):
PNPLA3, DGAT1, CPT1B, CPT2, APOA5, SLC27A1, CES1, CPT1A, LIPE, APOE, LIPG, CETP, LIPA, CD36, CEL, LIPF, PNLIPRP2, MOGAT1, APOC3, MGLL, APOB, MOGAT3, PNLIP, PLB1, LPL,
MOGAT2, APOA1, APOA4, PNLIPRP1, DGAT2, PNPLA4, MTTP, P4HB, LIPC
